Structure: palatal shelf epithelium
Species: Mus musculus
Database: Alliance of Genome Resources curated wild-type expression
Identifier: EMAPA:17363
Parent terms: is a oral region epithelium; part of palatal shelf
Aspect: anatomical structure

Genes expressed here (213):
- 1700003E16Rik: (TS23, RNA in situ) PMID:21267068
- Actb: (TS23, immunohistochemistry) PMID:12068957
- Acvr1 (activin A receptor, type 1): (TS22, RNA in situ) PMID:14729481
- Acvrl1: (TS22, RNA in situ) PMID:14729481
- Ahr: (TS21, RNA in situ) PMID:8589437
- Ankrd11: (TS21, immunohistochemistry) PMID:33996804; (TS22, immunohistochemistry) PMID:33996804; 1 more
- Ano1: (TS20, RNA in situ) PMID:19059364; (TS22, RNA in situ) PMID:19059364; 1 more
- Ano10: (TS22, RNA in situ) PMID:19059364
- Ano3: (TS20, RNA in situ) PMID:19059364; (TS21, RNA in situ) PMID:19059364
- Ano6: (TS21, RNA in situ) PMID:19059364
- Ano8: (TS21, RNA in situ) PMID:19059364
- Anp32b: (TS19, immunohistochemistry) PMID:14703996; (TS21, immunohistochemistry) PMID:14703996; 1 more
- Arhgap29: (TS21, immunohistochemistry) PMID:28817352
- Axin2: (TS22, knock-in reporter) PMID:31613912; (TS21, RNA in situ) PMID:20981831
- AY074887: (TS21, RNA in situ) PMID:16963447; (TS21, immunohistochemistry) PMID:16963447
- Bag6: (TS23, immunohistochemistry) PMID:32991875; (TS21, RT-PCR) PMID:32991875; 4 more
- Barx1: (TS22, RNA in situ) PMID:17693063; (TS21, RNA in situ) PMID:17693063
- Bcl11b: (TS22, immunohistochemistry) PMID:28604778
- Becn1: (TS22, immunohistochemistry) PMID:23793984
- Bmp2: (TS21, RNA in situ) PMID:10716617; (TS21, RNA in situ) PMID:12163415; 2 more
- Bmp4 (bone morphogenetic protein 4): (TS19, RNA in situ) PMID:7589793; (TS21, RNA in situ) PMID:10716617; 2 more
- Bmp5: (TS22, RNA in situ) PMID:10716617; (TS23, RNA in situ) PMID:10716617; 1 more
- Bmp7: (TS21, RNA in situ) PMID:28731788
- Bmpr1a: (TS21, RNA in situ) PMID:21034733; (TS20, RNA in situ) PMID:21034733
- Bmpr1b: (TS21, RNA in situ) PMID:21034733; (TS20, RNA in situ) PMID:21034733
- Boc: (TS23, RNA in situ) PMID:27811357; (TS20, RNA in situ) PMID:27811357; 1 more
- C2cd3: (TS22, knock-in reporter) PMID:34211969
- Casp3: (TS22, immunohistochemistry) PMID:28604778; (TS22, immunohistochemistry) PMID:23793984
- Cbr2: (TS23, RNA in situ) PMID:21267068
- Cdh1: (TS21, immunohistochemistry) PMID:28604778; (TS21, immunohistochemistry) PMID:37137222; 10 more
- Ceacam1: (TS22, immunohistochemistry) PMID:23613893
- Cfap57: (TS22, RT-PCR) PMID:21574244; (TS22, RNA in situ) PMID:21574244
- Cldn1: (TS22, immunohistochemistry) PMID:21539827
- Cldn4: (TS22, immunohistochemistry) PMID:21539827
- Colec10: (TS21, immunohistochemistry) PMID:28301481
- Colec11: (TS21, immunohistochemistry) PMID:21258343; (TS23, immunohistochemistry) PMID:21258343
- Creb1: (TS22, immunohistochemistry) PMID:7622577; (TS21, immunohistochemistry) PMID:7622577; 1 more
- Crebbp: (TS20, immunohistochemistry) PMID:11963968; (TS22, immunohistochemistry) PMID:11963968; 1 more
- Ctnna1: (TS23, immunohistochemistry) PMID:12068957
- Ctnna2: (TS23, immunohistochemistry) PMID:12068957
- Ctnnb1 (catenin beta 1): (TS21, RNA in situ) PMID:18948417; (TS21, immunohistochemistry) PMID:31943082; 1 more
- Cxcl11 (chemokine (C-X-C motif) ligand 11): (TS23, immunohistochemistry) PMID:29164113
- Cxcr3 (C-X-C motif chemokine receptor 3): (TS23, immunohistochemistry) PMID:29164113
- Cyp26a1: (TS19, RNA in situ) PMID:22972661; (TS20, RNA in situ) PMID:22972661; 1 more
- Cyp2f2: (TS21, immunohistochemistry) PMID:38619065
- Cyria: (TS22, immunohistochemistry) PMID:28232668; (TS21, immunohistochemistry) PMID:28232668; 1 more
- Disp1: (TS21, RNA in situ) PMID:16168717
- Dkk1: (TS22, RNA in situ) PMID:16195809
- Dlg1: (TS23, knock-in reporter) PMID:11238884
- Efna1: (TS21, RNA in situ) PMID:26941654; (TS23, RNA in situ) PMID:26941654; 1 more
- Efna2: (TS22, RNA in situ) PMID:26941654; (TS23, RNA in situ) PMID:26941654
- Efnb1: (TS22, immunohistochemistry) PMID:21539827
- Efnb2: (TS20, knock-in reporter) PMID:21539827; (TS21, knock-in reporter) PMID:21539827; 7 more
- Efnb3: (TS22, immunohistochemistry) PMID:21539827
- Egfr: (TS23, RNA in situ) PMID:8916368; (TS21, RNA in situ) PMID:8916368; 1 more
- Ehmt1: (TS22, RNA in situ) PMID:34150743; (TS23, RNA in situ) PMID:34150743; 1 more
- Ehmt2 (euchromatic histone lysine N-methyltransferase 2): (TS22, RNA in situ) PMID:34150743; (TS21, RNA in situ) PMID:34150743; 1 more
- Eif3h: (TS22, immunohistochemistry) PMID:38200098
- Elovl1: (TS21, RT-PCR) PMID:21574244; (TS22, RT-PCR) PMID:21574244
- Ep300: (TS21, immunohistochemistry) PMID:11963968; (TS22, immunohistochemistry) PMID:11963968; 1 more
- Epha1: (TS21, RNA in situ) PMID:25073978; (TS22, RNA in situ) PMID:25073978
- Epha2: (TS21, RNA in situ) PMID:25073978; (TS21, RNA in situ) PMID:26941654; 4 more
- Epha3 (Eph receptor A3): (TS22, RNA in situ) PMID:25073978; (TS22, RNA in situ) PMID:26941654; 2 more
- Epha4: (TS22, RNA in situ) PMID:25073978; (TS22, RNA in situ) PMID:26941654; 1 more
- Epha5: (TS23, RNA in situ) PMID:26941654; (TS22, RNA in situ) PMID:26941654
- Epha6: (TS22, RNA in situ) PMID:26941654
- Epha7 (Eph receptor A7): (TS21, RNA in situ) PMID:26941654; (TS22, RNA in situ) PMID:26941654; 2 more
- Epha8: (TS22, RNA in situ) PMID:26941654; (TS21, RNA in situ) PMID:26941654
- Ephb2: (TS22, immunohistochemistry) PMID:19032981; (TS22, immunohistochemistry) PMID:21539827; 3 more
- Ephb3: (TS22, immunohistochemistry) PMID:19032981; (TS21, immunohistochemistry) PMID:19032981
- Ephb4: (TS22, RNA in situ) PMID:26941654
- Erbb2: (TS23, immunohistochemistry) PMID:42060361
- Esrp1: (TS23, RNA in situ) PMID:33234718; (TS21, RNA in situ) PMID:33234718
- Esrp2: (TS21, RNA in situ) PMID:33234718; (TS23, RNA in situ) PMID:33234718
- Etv4 (ets variant 4): (TS22, RNA in situ) PMID:31613912
- Etv5 (ets variant 5): (TS22, RNA in situ) PMID:31613912; (TS22, RNA in situ) PMID:17693063; 1 more
- Ezr: (TS23, RNA in situ) PMID:21267068
- Fads2b (fatty acid desaturase 2B): (TS23, RNA in situ) PMID:21267068
- Fbxo11: (TS22, immunohistochemistry) PMID:17035249
- Fgf8: (TS21, RNA in situ) PMID:20214979
- Fgf9: (TS21, RNA in situ) PMID:33959039; (TS22, RNA in situ) PMID:33959039; 2 more
- Fgfr2: (TS21, RNA in situ) PMID:17693063
- Flrt3 (fibronectin leucine rich transmembrane protein 3): (TS19, RNA in situ) PMID:19635589
- Foxo1: (TS23, immunohistochemistry) PMID:32991875; (TS22, RT-PCR) PMID:32991875; 4 more
- Frzb: (TS23, RNA in situ) PMID:21267068
- Gas1: (TS22, RNA in situ) PMID:27811357
- Gja1: (TS22, immunohistochemistry) PMID:18946008
- Gli1: (TS23, RNA in situ) PMID:34353359; (TS22, knock-in reporter) PMID:31613912
- Gli3: (TS21, RNA in situ) PMID:18816854; (TS22, RNA in situ) PMID:18816854
- Gsk3a (glycogen synthase kinase 3 alpha): (TS21, knock-in reporter) PMID:23185619; (TS21, RNA in situ) PMID:20981831
- Gsk3b: (TS20, RNA in situ) PMID:20981831; (TS21, RNA in situ) PMID:20981831; 1 more
- Hand2: (TS19, RNA in situ) PMID:19341725; (TS21, RNA in situ) PMID:19341725; 1 more
- Has1: (TS22, immunohistochemistry) PMID:23382716
- Has2: (TS21, immunohistochemistry) PMID:23382716; (TS22, immunohistochemistry) PMID:23382716
- Has3 (hyaluronan synthase 3): (TS22, immunohistochemistry) PMID:23382716; (TS21, immunohistochemistry) PMID:23382716
- Hmox1: (TS23, immunohistochemistry) PMID:29164113
- Hoxa2: (TS21, immunohistochemistry) PMID:26718736; (TS22, immunohistochemistry) PMID:26718736; 1 more
- Hoxc4: (TS23, immunohistochemistry) PMID:26718736
- Hoxc5: (TS23, immunohistochemistry) PMID:26718736; (TS22, immunohistochemistry) PMID:26718736
- Hoxc6: (TS23, immunohistochemistry) PMID:26718736
- Irf6 (interferon regulatory factor 6): (TS21, RT-PCR) PMID:21574244; (TS21, RNA in situ) PMID:40113028; 10 more
- Jag2: (TS22, RNA in situ) PMID:28604778
- Jarid2: (TS22, RNA in situ) PMID:20506229
- Jup: (TS21, immunohistochemistry) PMID:28604778
- Kdm6b: (TS21, RNA in situ) PMID:35212626
- Krt10: (TS23, RNA in situ) PMID:21267068
- Krt14: (TS21, immunohistochemistry) PMID:28604778; (TS21, immunohistochemistry) PMID:38619065; 1 more
- Krt15: (TS23, RNA in situ) PMID:21267068
- Krt16: (TS23, RNA in situ) PMID:21267068
- Krt17: (TS20, immunohistochemistry) PMID:28604778; (TS22, immunohistochemistry) PMID:28604778; 1 more
- Krt18: (TS23, RNA in situ) PMID:21267068
- Krt6: (TS22, immunohistochemistry) PMID:17376812
- Lama3: (TS23, RNA in situ) PMID:21267068
- Mafb: (TS21, immunohistochemistry) PMID:20436469
- Map1lc3a: (TS22, immunohistochemistry) PMID:23793984
- Map2k1: (TS23, immunohistochemistry) PMID:18203667; (TS21, immunohistochemistry) PMID:18203667
- Map2k2: (TS23, immunohistochemistry) PMID:18203667; (TS21, immunohistochemistry) PMID:18203667
- Mapk1: (TS23, immunohistochemistry) PMID:26718736; (TS23, immunohistochemistry) PMID:18203667; 2 more
- Mapk3: (TS22, immunohistochemistry) PMID:18203667; (TS21, immunohistochemistry) PMID:18203667; 2 more
- Memo1: (TS23, knock-in reporter) PMID:26746790
- Mir130b: (TS20, RNA in situ) PMID:27471470
- Mir200b: (TS22, RT-PCR) PMID:22261924; (TS21, RNA in situ) PMID:22261924; 2 more
- Mir200c: (TS22, RNA in situ) PMID:37137222; (TS21, RNA in situ) PMID:37137222
- Mir27b: (TS20, RNA in situ) PMID:27471470
- Mki67 (antigen identified by monoclonal antibody Ki 67): (TS23, immunohistochemistry) PMID:23613893
- Mmp13 (matrix metallopeptidase 13): (TS22, immunohistochemistry) PMID:10985432; (TS23, RNA in situ) PMID:25896208; 4 more
- Mmp2: (TS21, immunohistochemistry) PMID:10985432; (TS22, immunohistochemistry) PMID:10985432; 1 more
- Mmp25 (matrix metallopeptidase 25): (TS23, immunohistochemistry) PMID:20809987; (TS22, immunohistochemistry) PMID:20809987; 6 more
- Mmp3: (TS22, immunohistochemistry) PMID:10985432; (TS21, immunohistochemistry) PMID:10985432
- Mmp9: (TS21, immunohistochemistry) PMID:10985432
- Msx1 (msh homeobox 1): (TS21, RNA in situ) PMID:34047208; (TS20, RNA in situ) PMID:34047208
- Myb: (TS23, RNA in situ) PMID:21267068
- Nectin1: (TS21, immunohistochemistry) PMID:28604778; (TS23, RNA in situ) PMID:10932188
- Nectin4: (TS21, immunohistochemistry) PMID:28604778
- Nog: (TS19, knock-in reporter) PMID:20727875; (TS19, RNA in situ) PMID:20727875; 5 more
- Nr3c1: (TS20, immunohistochemistry) PMID:8071426; (TS21, RNA in situ) PMID:8071426; 7 more
- Nrdc: (TS21, RT-PCR) PMID:21574244; (TS22, RT-PCR) PMID:21574244
- Nsd2: (TS20, immunohistochemistry) PMID:25677622; (TS21, immunohistochemistry) PMID:25677622; 1 more
- Pcna: (TS20, immunohistochemistry) PMID:14703996; (TS23, immunohistochemistry) PMID:26718736; 3 more
- Pdgfa: (TS20, immunohistochemistry) PMID:7649812; (TS23, immunohistochemistry) PMID:7649812; 3 more
- Pdgfb: (TS22, immunohistochemistry) PMID:7649812; (TS23, immunohistochemistry) PMID:7649812; 1 more
- Pdgfc: (TS21, RNA in situ) PMID:20981831
- Pdgfra: (TS23, immunohistochemistry) PMID:7649812; (TS22, immunohistochemistry) PMID:7649812; 1 more
- Perp: (TS22, RNA in situ) PMID:28604778
- Pik3r1: (TS23, immunohistochemistry) PMID:18203667; (TS21, immunohistochemistry) PMID:18203667; 1 more
- Plk3: (TS21, RT-PCR) PMID:21574244; (TS22, RT-PCR) PMID:21574244
- Ptch1: (TS21, RNA in situ) PMID:18816854; (TS21, RNA in situ) PMID:19394325; 1 more
- Ptch2: (TS21, RNA in situ) PMID:16168717
- Pten: (TS23, immunohistochemistry) PMID:18203667; (TS21, immunohistochemistry) PMID:18203667; 1 more
- Rab23: (TS22, RNA in situ) PMID:16168717
- Rad54b: (TS22, immunohistochemistry) PMID:28232668; (TS23, immunohistochemistry) PMID:28232668
- Rapgef5: (TS21, RNA in situ) PMID:31163262; (TS22, RNA in situ) PMID:31163262; 1 more
- Rb1: (TS20, immunohistochemistry) PMID:12627794; (TS22, immunohistochemistry) PMID:12627794; 1 more
- Rbbp6: (TS22, immunohistochemistry) PMID:38200098
- Rbl1 (RB transcriptional corepressor like 1): (TS20, immunohistochemistry) PMID:12627794; (TS22, immunohistochemistry) PMID:12627794; 1 more
- Rbl2: (TS21, immunohistochemistry) PMID:12627794; (TS20, immunohistochemistry) PMID:12627794; 1 more
- Rdh10: (TS22, RNA in situ) PMID:17849458
- Rere (arginine glutamic acid dipeptide (RE) repeats): (TS21, immunohistochemistry) PMID:33772547
- Rgs19: (TS22, RNA in situ) PMID:22841956; (TS21, RNA in situ) PMID:22841956; 1 more
- Rnf11: (TS21, RT-PCR) PMID:21574244; (TS22, RT-PCR) PMID:21574244
- Runx1: (TS23, RNA in situ) PMID:19000669; (TS21, RNA in situ) PMID:14516670; 3 more
- Scube3: (TS21, knock-in reporter) PMID:20957652; (TS21, RNA in situ) PMID:17258941; 2 more
- Sdc1: (TS22, immunohistochemistry) PMID:9712528; (TS23, immunohistochemistry) PMID:9712528
- Sfn: (TS22, RT-PCR) PMID:21574244; (TS21, RT-PCR) PMID:21574244
- Shh: (TS22, RNA in situ) PMID:24689077; (TS22, RNA in situ) PMID:19934017; 23 more
- Six2: (TS22, immunohistochemistry) PMID:29218017; (TS23, immunohistochemistry) PMID:29218017; 2 more
- Slc2a1: (TS21, RT-PCR) PMID:21574244; (TS22, RT-PCR) PMID:21574244
- Slc9a1: (TS22, RT-PCR) PMID:21574244; (TS21, RT-PCR) PMID:21574244
- Smad1: (TS22, immunohistochemistry) PMID:14729481; (TS21, immunohistochemistry) PMID:20727875
- Smad2: (TS22, immunohistochemistry) PMID:12815624; (TS22, immunohistochemistry) PMID:14729481; 1 more
- Smad3: (TS22, immunohistochemistry) PMID:12815624
- Smad5: (TS21, immunohistochemistry) PMID:20727875; (TS22, immunohistochemistry) PMID:14729481
- Smad9: (TS21, immunohistochemistry) PMID:20727875; (TS22, immunohistochemistry) PMID:14729481
- Smap2 (small ArfGAP 2): (TS22, RT-PCR) PMID:21574244; (TS21, RT-PCR) PMID:21574244
- Smoc2: (TS20, RNA in situ) PMID:22152679
- Snai1: (TS22, RNA in situ) PMID:14697364; (TS21, RNA in situ) PMID:14697364; 1 more
- Snai2: (TS22, knock-in reporter) PMID:17376812
- Sox11: (TS22, RNA in situ) PMID:27241892; (TS21, RNA in situ) PMID:27241892; 1 more
- Sox12: (TS22, RNA in situ) PMID:27241892; (TS21, RNA in situ) PMID:27241892
- Sox13 (SRY (sex determining region Y)-box 13): (TS20, RNA in situ) PMID:27241892
- Sox2: (TS22, RNA in situ) PMID:27241892; (TS22, RNA in situ) PMID:23638914; 3 more
- Sox21 (SRY (sex determining region Y)-box 21): (TS22, RNA in situ) PMID:27241892; (TS21, RNA in situ) PMID:27241892
- Sox4: (TS22, RNA in situ) PMID:27241892
- Sox6: (TS22, RNA in situ) PMID:27241892; (TS20, RNA in situ) PMID:27241892; 1 more
- Sox8: (TS21, RNA in situ) PMID:27241892; (TS22, RNA in situ) PMID:27241892
- Spry2: (TS21, immunohistochemistry) PMID:21195053; (TS22, immunohistochemistry) PMID:21195053; 4 more
- Srsf1: (TS22, immunohistochemistry) PMID:38200098
- Stat3: (TS21, immunohistochemistry) PMID:37846594; (TS23, immunohistochemistry) PMID:37846594; 1 more
- Sumo1: (TS21, RNA in situ) PMID:16990542; (TS21, knock-in reporter) PMID:16990542
- Tbx1: (TS21, RNA in situ) PMID:22972661; (TS19, RNA in situ) PMID:22972661
- Tbx22: (TS23, RNA in situ) PMID:12374769; (TS21, RNA in situ) PMID:12374769
- Tgfb1 (transforming growth factor, beta 1): (TS23, immunohistochemistry) PMID:14697364; (TS22, RNA in situ) PMID:2401212; 5 more
- Tgfb2: (TS21, RNA in situ) PMID:2401212; (TS22, immunohistochemistry) PMID:9839358; 1 more
- Tgfb3: (TS23, immunohistochemistry) PMID:23613893; (TS21, immunohistochemistry) PMID:9839358; 16 more
- Tgfbr1: (TS22, immunohistochemistry) PMID:10433915; (TS22, immunohistochemistry) PMID:10949049; 3 more
- Tgfbr2: (TS22, immunohistochemistry) PMID:10433915
- Tgfbr3: (TS21, immunohistochemistry) PMID:10949049; (TS22, immunohistochemistry) PMID:10949049
- Timp1: (TS21, immunohistochemistry) PMID:10985432
- Timp2: (TS20, immunohistochemistry) PMID:10985432; (TS21, immunohistochemistry) PMID:10985432
- Timp3: (TS22, immunohistochemistry) PMID:10985432; (TS21, immunohistochemistry) PMID:10985432; 1 more
- Tnc: (TS22, immunohistochemistry) PMID:9482226; (TS23, immunohistochemistry) PMID:9482226
- Trp63: (TS21, immunohistochemistry) PMID:28604778; (TS21, immunohistochemistry) PMID:31943082; 3 more
- Twist1: (TS21, immunohistochemistry) PMID:18697225
- Vcl: (TS23, immunohistochemistry) PMID:12068957
- Wiz (widely-interspaced zinc finger motifs): (TS22, immunohistochemistry) PMID:34150743; (TS21, RNA in situ) PMID:34150743; 1 more
- Wnt10a: (TS22, RNA in situ) PMID:19598129; (TS21, RNA in situ) PMID:19598129
- Wnt10b: (TS22, RNA in situ) PMID:19598129; (TS21, RNA in situ) PMID:19598129
- Wnt11: (TS22, RNA in situ) PMID:18191119; (TS21, RNA in situ) PMID:18191119
- Wnt4: (TS22, RT-PCR) PMID:21574244; (TS22, RNA in situ) PMID:19598129; 3 more
- Zeb1: (TS21, RT-PCR) PMID:22261924; (TS22, RT-PCR) PMID:22261924
- Zeb2: (TS21, RT-PCR) PMID:22261924; (TS22, RT-PCR) PMID:22261924
- Zfp7: (TS23, RNA in situ) PMID:21267068
- Zfp750: (TS23, RNA in situ) PMID:21267068; (TS22, RNA in situ) PMID:28604778
